Organism: Rattus norvegicus
Source: Gene Ontology annotations
Aspect: biological process
Evidence codes: IEA electronic annotation; IGI genetic interaction; ISO sequence orthology

Genes annotated directly (2):
- Atf6b (activating transcription factor 6 beta): involved in, IEA; ISO
- Wfs1 (wolframin ER transmembrane glycoprotein): involved in, IGI with Atf6 PMID:20160352; IEA; ISO

GO term: negative regulation of ATF6-mediated unfolded protein response
Any process that stops, prevents or reduces the frequency, rate or extent of the ATF6-mediated unfolded protein response.
Identifier: GO:1903892
Synonyms: down regulation of activating transcription factor 6 signaling in unfolded protein response; down regulation of ATF6 branch of UPR; down regulation of ATF6-mediated unfolded protein response; down regulation of endoplasmic reticulum unfolded protein response; ATF6 signaling; down regulation of UPR signaling by ATF6 stress sensor; down-regulation of activating transcription factor 6 signaling in unfolded protein response
Parent terms: is a negative regulation of endoplasmic reticulum unfolded protein response; is a regulation of ATF6-mediated unfolded protein response
Regulates: negatively regulates ATF6-mediated unfolded protein response
